normal microtubule bundle formation during mitotic spindle assembly
Schizosaccharomyces pombe, PomBase single-locus phenotype annotations

A cellular process phenotype in which microtubule bundle formation that takes place as part of mitotic spindle assembly, and which normally results in a parallel arrangement of microtubules, is normal (i.e. indistinguishable from wild type).

Identifier: FYPO:0007169
Synonyms: normal microtubule bundle formation involved in mitotic spindle assembly; normal mitotic spindle microtubule bundling during prophase
Parent terms: is a microtubule cytoskeleton organization phenotype; is a normal cellular process during vegetative growth

Genes whose perturbation gives this phenotype (1):
- peg1 (CLASP family microtubule-associated protein): cls1-36 (unknown, Not assayed or wild type, microscopy) PMID:18061564
